PMC6547541-13059 2019 1713 MOESM2 ESM.xlsx-PageRank UP-Unnamed 29
Homo sapiens, Enrichr library Rummagene signatures

Study: PMC6547541
Set type: gene sets mined from supplementary tables of open-access papers
Resource: https://rummagene.com/

Labelled up (55):
- CCNQ (cyclin Q)
- HAND2 (heart and neural crest derivatives expressed 2)
- HEY1 (hes related family bHLH transcription factor with YRPW motif 1)
- LGALS9 (galectin 9)
- LGALS9B (galectin 9B)
- LGALS9C (galectin 9C)
- MAP2K5 (mitogen-activated protein kinase kinase 5)
- MAPK8IP1 (mitogen-activated protein kinase 8 interacting protein 1)
- MAPRE3 (microtubule associated protein RP/EB family member 3)
- MEF2C (myocyte enhancer factor 2C)
- MLXIPL (MLX interacting protein like)
- NCK2 (NCK adaptor protein 2)
- NDN (necdin, MAGE family member)
- NEUROD1 (neuronal differentiation 1)
- NGF (nerve growth factor)
- NKX2-2 (NK2 homeobox 2)
- NPM1 (nucleophosmin 1)
- NR0B1 (nuclear receptor subfamily 0 group B member 1)
- NRARP (NOTCH regulated ankyrin repeat protein)
- OSR2 (odd-skipped related transciption factor 2)
- PAX6 (paired box 6)
- PF4 (platelet factor 4)
- PF4V1 (platelet factor 4 variant 1)
- PFDN5 (prefoldin subunit 5)
- POLR1C (RNA polymerase I and III subunit C)
- POLR2I (RNA polymerase II subunit I)
- PPP1CA (protein phosphatase 1 catalytic subunit alpha)
- PRKACA (protein kinase cAMP-activated catalytic subunit alpha)
- PRKD1 (protein kinase D1)
- PSMB5 (proteasome 20S subunit beta 5)
- PSME1 (proteasome activator subunit 1)
- PTGIS (prostaglandin I2 synthase)
- RFX8 (regulatory factor X8)
- RORB (RAR related orphan receptor B)
- RPS6KA5 (ribosomal protein S6 kinase A5)
- SERPINE2 (serpin family E member 2)
- SLIT3 (slit guidance ligand 3)
- SNAI2 (snail family transcriptional repressor 2)
- SOX12 (SRY-box transcription factor 12)
- SRF (serum response factor)
- SRY (sex determining region Y)
- SSBP3 (single stranded DNA binding protein 3)
- TAF9 (TATA-box binding protein associated factor 9)
- TCEAL1 (transcription elongation factor A like 1)
- TCF21 (transcription factor 21)
- TLE2 (TLE family member 2, transcriptional corepressor)
- TLR4 (toll like receptor 4)
- TRIM6 (tripartite motif containing 6)
- TSPYL2 (TSPY like 2)
- TWIST1 (twist family bHLH transcription factor 1)
- TXK (TXK tyrosine kinase)
- TXN (thioredoxin)
- VWC2L (von Willebrand factor C domain containing 2 like)
- YBX1 (Y-box binding protein 1)
- ZFHX4 (zinc finger homeobox 4)
